# cellularization (GO:0007349)

Organism: Drosophila melanogaster
Source: FlyEnrichr library GO Biological Process GeneRIF
Set type: genes linked to the term through PubMed papers that mention both

Genes (15):
- aPKC (atypical protein kinase C)
- Atg1 (Autophagy-related 1)
- baz (bazooka)
- Ced-12 (Ced-12)
- cno (canoe)
- CycT (Cyclin T)
- dunk (disrupted underground network)
- par-1 (par-1)
- Pi3K92E (Phosphatidylinositol 3-kinase 92E)
- Rab8 (Rab8)
- Shmt (Serine hydroxymethyl transferase)
- spg (sponge)
- sqh (spaghetti squash)
- sstn (stepping stone)
- tor (torso)
